BACH2 (BACH transcriptional regulator 2)
Homo sapiens, ChEA3 tissue library, cervix

Content: genes co-expressed with the factor in samples of this tissue

Co-expressed genes (300):
DISC1, ZNF608, PRICKLE1, ZNF404, SERTAD4BP, SALL2, CUBN, SMO, ERICH2, RPL23AP32, CHRDL1, ZNF22, C21orf91, TRDC, SHQ1, CYP4F22, ARMCX4, HOXB2, ARHGEF38, AC090774.2, RPS4Y1, VASH1, MOCS1, UBE2Q2P1, TP53TG3,
RP11-344E13.1, NCK2, APBA1, MLIP, VENTX, FTCDNL1, RP11-146E13.5, ROCK1, RCAN3, GASK1B, CHMP4A, SLC18A2, KCNJ4, LEF1, RP11-611L7.2, GSTM5, CDH6, AC010731.4, HLA-DPB2, ZNF32, ATP6V0E2, ADHFE1, CXXC4, TTC3P1, TRAC,
HOXB4, ENHO, LASP1NB, ZNF845, ZNF43, HDAC9, TSPAN33, IL9R, TPRG1, DIP2C-AS1, TMEM98, MPEG1, PTMAP5, IDS, MTURN, SLIT3, ZNF813, MEF2C, CD96, CTXND1, AC027612.6, SNRPCP3, RP11-6L6.2, RP11-566K19.5, XYLT1,
ADIPOQ, CDC42EP3, AKTIP, ZNF345, SMIM26, UCHL3, ANG, PARM1, ADRA1A, ITGA8, FAM25BP, CAPN5, TP53TG3D, COX20, PLEKHO1, PIK3R6, RP11-756A22.7, PRPF18, MFAP3L, RP11-506B6.7, TMEM128, RGS5, OSTN, ZNF256, FAM25A,
ZFP90, RPS9P1, ASRGL1, LARP6, TMEM256-PLSCR3, ACMSD, DAAM2, RP11-497H16.7, LARGE1, LRRC4B, CELF6, ARHGEF25, NKD1, TNNI3K, NSFL1C, IRAG1, TAL1, CBR3, ZCCHC18, RP11-291L22.9, CWC15, ARSD, RP11-330M2.4, AC000095.12, C10orf143,
LRRC8B, HHIP, SCNN1G, TMEM260, EXO5, SRP54-AS1, TMEM26, FAM90A26, AMZ1, SAA2, RP11-434D12.1, CLSTN2, FERD3L, RNASE4, SUGT1, RP1-37E16.12, CPSF1P1, NPIPA8, RP11-248C1.3, CH17-13I23.3, SCN3A, SOX5, P2RY1, LDB2, AC244489.1,
TTC5, LINC00674, PODN, ERICH3, PABPC5, AGAP7P, RAI2, AGAP9, ZNF808, SSPN, APOBEC3F, ADH1B, GBGT1, MRPS6, RP11-701H24.9, TET1, ASXL3, AC093642.5, PIP4P2, DDIT4L, THSD7A, FXYD6, NOS2, RP11-815J4.6, SPOPL,
PRKG1, SENP8, CHFR, ZNF564, RP11-295P9.13, NEFL, KCNN3, TPBGL, RHOXF1P1, RPS10P14, TRPV2, ZNF154, ZCCHC12, TRIL, ABCB4, RP11-104G3.2, NXF4, FREM1, GRM5, SLC1A7, TIE1, VN1R40P, FAM228A, ETNK2, STON1-GTF2A1L,
BRWD1P2, OR8B10P, RP11-89K11.1, IQSEC3, CLVS2, C3orf38, MAP9, CEP164P1, GOLGA8VP, CERS6, PRICKLE2, CAVIN2, RAB6C-AS1, MISFA, GDF7, ERICH6, ZNF761, IGSF22, SMIM10L2A, PPP1R3A, RP11-204M4.2, ZNF518A, AAMDC, RPL23AP49, LMOD1,
CBLN4, KCP, SPINK7, PLXNA4, ENPP7P5, VN1R34P, ZNF512, AMD1P1, RHEX, OR10G2, FAM25G, RP13-644M16.4, TRBV11-3, TPTE2P5, SEPTIN7P6, SLC8A1, ADGRL3, OR10AB1P, VSTM4, SBSN, FABP5P7, SEMA5A, PLBD1, RP11-480I12.9, RPL23AP53,
RP11-179A10.3, OR51C1, TMEM229A, RP11-266K4.1, THBS4, ZNF423, NDP, NCAM1, SRD5A3, YTHDF3, TFF3, TBC1D14, GLUD2, AC007237.2, AL135791.1, RP11-74M13.6, AC007389.1, ANKRD6, PDXDC2P, UGT2B7, USP17L1, PABPC1P4, LCE3A, RHOXF1P3, CFAP47,
ADGRF5, DES, FIGNL2, FMO2, KCNQ2, RP11-903H12.5, PGR, MED6, RP11-143N13.4, TDH, CYP4F25P, MALL, SAA1, RP11-368M16.7, NRG2, MT3, CD27, EBPL, CIDEC, RP11-748H22.1, KCNJ8, CILP, RP11-132M7.2, PEG3, LAMA2
